# RPS6KA5 human kinase ARCHS4 coexpression

Organism: Homo sapiens
Source: Enrichr library ARCHS4 Kinases Coexp
Set type: genes whose expression correlates most with the named gene across public RNA-seq samples
Resource: http://amp.pharm.mssm.edu/archs4

Genes (299):
CNKSR3, HINFP, NKAP, XKR9, AP1M1, SBF2, ZNF791, COL28A1, ZNF674, ATP1A4, LRRC57, SPATA6L, ZNF785, AP4S1, P2RX5-TAX1BP3, ZC3H11D, NDUFV3, ZNF283, NMNAT1, ZC3H10, RNFT2, SCAI, TTC7B, KCNK6, HELB,
HOOK3, NOL9, KLHL33, FBXL18, CYB5R5, AP005901.1, RTEL1P1, CICP27, MGC2752, SLC36A2, OPA3, CEACAM22P, AFG2A, RP11-286N22.8, ZNF333, KAT7, CFAP97D1, DMAC2L, CCDC122, ZBTB25, ZNF320, ZNF554, ACOT11, TRIM73, CFAP69,
ZNF766, ZNF99, RPP14, TOGARAM2, ABCA9, SSTR2, HMGB1P39, ING5, SPIRE2, PCDHA4, RAD51D, CLN5, CCDC144A, TSPAN10, CMC2, ORC6, RP5-1000K24.2, EFCAB11, BTBD9, ADAMTSL3, RP11-586D19.1, NEK5, IHO1, ZNF383, PSPN,
CDHR4, FUT2, TMEM116, NAALADL2, ZNF445, SPINK9, FAM241A, EBPL, ZBTB20, TMEM266, ZNF844, HERC2P8, NRDE2, ZNF713, FRMPD1, TRIM41, ATF6B, RP11-153I24.5, ZNF788P, MGAT4C, SRGAP1, CCNB3P1, PARP15, RASGRP3, R3HDM2P2,
IBA57, UBXN2A, SLC28A2, MORC4, IGHVII-30-43, GNRHR2, ASPA, TCEANC2, EFCAB12, HNRNPA1P54, WTIP, FSIP2, CYSLTR1, SLC16A7, ANKLE2, C2orf92, XPNPEP3, PCDHGA6, L2HGDH, TLCD2, PCSK7, NUGGC, SPRYD4, GS1-466O4.2, BLOC1S6,
C5AR2, MPLKIP, OLA1P2, TCAF2, FAM153CP, FTO, ZNF26, PDE12, WDPCP, RILPL1, DAPK2, ZNF8, PCDHGA5, MTO1, GSTO2, NOS1, TRIM72, ADAMTS4, PDE4C, SULT1B1, GABPB2, AC012454.4, ACBD7, NSRP1, METTL2B,
CRPPA, YIPF4, GEMIN6, SPC25, APOOL, KIAA1328, C15orf40, ZKSCAN3, FAM177A1, ALG14, ZNF891, MBD5, CLN3, BCAS4, ZNF268, SPACA6, SGK3, HSPE1P10, SCIMP, PEX26, FCAR, CCDC30, LRTOMT, RPAP2, CACNA1A,
CYP46A1, ASTN2, ODF2L, TMEM145, MORN3, ZNF726, ZNF562, RP11-111M22.2, TBC1D8B, RNF115, KIR3DX1, FAM228B, USHBP1, CHRNA7, ZDHHC24, ZBTB8A, ORAI2, C2orf81, OR7E94P, RP11-270M14.1, RP11-484L7.2, ZBTB8B, CFAP54, METTL21A, AC073065.3,
CFLAR, SLC27A5, USP8, OPHN1, GTF2IRD2, GOSR1, MIPOL1, MTRFR, ZNF70, MAPKAPK5, ATXN3, HLA-DQA1, RP11-307A17.2, CTD-2521M24.4, SLC9A4, DISP2, C4orf36, PPP5D1P, NOPCHAP1, CA5A, RP11-331G2.6, C2CD3, TMEM182, CRYBB2P1, MCF2L2,
RPL14P5, SENP7, CDKL5, LYPD5, SULT1C2, CMB9-22P13.1, SLC52A1, GPR82, MANSC1, RP11-10O17.1, SLC60A2, RILPL2, ZNF347, FBXL20, RASEF, CFAP74, KCTD19, KPNA5, CHST12, CCDC125, FRK, ZNF556, ARMC10, ZNF665, HCAR1,
OLA1P3, TMEM213, ZNF774, MRPS17P1, CRACR2A, HYKK, NPFFR1, GK5, HERC2P5, TMEM212, PKD1L2, KCNG4, SMAD2, ZNF793, SHISA9, PGBD4, KIN, DHODH, RP1-34L19.1, KCNJ6, NEDD4, TUBB8P11, MYLK3, RP11-77H9.1, SLC25A16,
ORC4, PTH2R, FAM221A, SFT2D2, KCNJ15, LRRC74B, MPV17L, CENPK, POLR2J3, SAG, CHST6, MED15P9, ZNF670-ZNF695, TSLIG3C, OAZ3, INTU, AGO3, ZNF506, ABCC9, ASB3, RP11-10G12.2, TMEM192, KIF6, ZNF814
